hodgkin lymphoma
Homo sapiens, Harmonizome dataset GWASdb SNP-Phenotype Associations

A lymphoma that is marked by the presence of a type of cell called the Reed-Sternberg cell. (Human Disease Ontology, DOID_8567)

Link: http://jjwanglab.org/gwasdb/gwasdb2/gwasdb2/go_trait/HP:0012189
Set type: phenotype
Association: gene-phenotype associations by manual GWAS curation
Measurement: genetic association by data aggregation from genome-wide association and other genetic association studies

Genes (37):
PBX2, HLA-DRA, HSPA1B, LY6G6C, PRRC2A, COL11A2, BAG6, IL13, VWA7, LY6G6E, PVT1, MICB, BTNL2, CCHCR1, NOTCH4, CENPQ, CFAP58, CAST, LOC100287329, TSBP1, HLA-DQA2, NFKBIL1, ABHD16A, NCR3, HCG23,
FOXP1, JAKMIP3, LPP, MME, PRDM10, SCG3, GPANK1, POLR1HASP, FGGY, ADAMTS9, RECQL, AHI1
